Set: intramuscular hemangioma
Species: Homo sapiens
Database: Harmonizome dataset DISEASES Text-mining Gene-Disease Association Evidence Scores
Set type: disease
Association: gene-disease associations from automated text-mining of biomedical literature
Measurement: association by text-mining

Genes (10):
- JMJD6 (jumonji domain containing 6, arginine demethylase and lysine hydroxylase)
- ANXA2 (annexin A2)
- SLC2A1 (solute carrier family 2 member 1)
- TYR (tyrosinase)
- PGR (progesterone receptor)
- VWF (von Willebrand factor)
- ANGPT1 (angiopoietin 1)
- FOXO1 (forkhead box O1)
- CD34 (CD34 molecule)
- ESR1 (estrogen receptor 1)
